# type I pneumocyte differentiation

Organism: Macaca mulatta
Source: Gene Ontology annotations
Aspect: biological process
Evidence codes: IEA electronic annotation

The process in which a relatively unspecialized cell acquires specialized features of a type I pneumocyte. A type I pneumocyte is a flattened cell with greatly attenuated cytoplasm and a paucity of organelles.

Genes annotated directly (1):
- NFIB (nuclear factor I B): involved in, IEA

Identifier: GO:0060509
Synonyms: membranous pneumocyte differentiation
Parent terms: is a lung epithelial cell differentiation
